VRK2 (VRK serine/threonine kinase 2)
Homo sapiens, KEA3, ARCHS4.coexp library

Content: genes co-expressed with the kinase across public RNA-seq samples

Co-expressed genes (300):
ABCE1, ABO, ABRACL, ACER3, ACOD1, ACRBP, ACTR3, ADAM20P1, ADPRH, AEBP2, AGGF1P3, AK6, ALDH8A1, ANKRD36BP2, ANXA5, ANXA7, ARF6, ARHGAP18, ARHGAP42P4, ARPC2, ARPC5, ATAD5, ATG5, ATP5MC3, ATP5PB,
ATP6V0E1, BAG4, BET1, BICC1, BID, BMAL2, BRCA2, BRIX1, BTK, BZW1, BZW1P2, C1D, CACYBP, CAPZA1, CAPZA2, CARD16, CCNC, CCNL1, CCR5, CCRL2, CCT8, CD274, CD40, CD48, CD58,
CD80, CDC123, CENPA, CIAO2A, CKAP2P1, CLIC2, CMTM6, COMMD10, COMMD8, CRIPTO3, CSTF1, CTSC, CXCL8, CYCS, DAD1, DAPP1, DCAF13, DCUN1D1, DDX21, DDX59, DERA, DIMT1, DISP1, DLD, DNAJC15,
DNAJC3, DRAM1, EAF2, EEF1A1P28, EEF1E1, EIF2S1, EIF2S3, EIF3E, EIF3M, EIF4E, ELOVL7, EPSTI1, ERGIC2, ESAM, EXOSC3, EXOSC9, FANCL, FERMT3, G3BP1, GAPDHP20, GBP1, GCH1, GGCT, GLRX3, GMNN,
GPN3, GRPEL1, GSTO1, GTF3C6, GTSF1, H2AZ1, HCCS, HDDC3, HIGD1A, HLA-DRA, HUS1, IDO1, IFIH1, IFIT1, IL15RA, INPP5F, KIF20B, KMO, KRT8P11, KRTAP5-5, LACTB2, LAP3, LIMS1, LIN28B, LRR1,
LSM1, LSM12, LSM3, LYPLA1, MAD2L1, MAGOHB, MBNL1, MCOLN2, MIER1, MMADHC, MOB1A, MRPL13, MRPL15, MRPL22, MRPL39, MRPL47, MRPS10, MRPS18C, MTFR2, MTHFD2, MTHFS, MYL12A, NAA15, NBN, NDUFV2,
NIFK, NIP7, NMI, NOC3L, NOL10, NOP10, NOP16, NPM1, NPM1P14, NPM1P25, NT5C3A, NUDT19, NUP37, NXT2, OPN1MW, OR11H6, OR14C36, OR5P2, OR7D1P, OSTC, PAK1IP1, PAQR5, PARPBP, PCNP, PDCD10,
PHACTR2, PJVK, PKMP5, PLEK, PLSCR1, PMS2, POLE2, POLR2M, POMP, PPA1, PPP1R26P2, PRDX1, PRDX3, PRELID3B, PRPF40A, PSMA1, PSMA2, PSMA3, PSMA4, PSMA5, PSMA6, PSMB1, PSMB2, PSMB3, PSMB5,
PSMD12, PSMD14, PSME2, PSTPIP2, PUM3, RAB8A, RAET1E, RAET1K, RAN, RAP1B, RAP2C, RARS1, RBBP8, RBX1, RDH13, RENBP, REXO2, RGS10, RHOA, RNF144B, RPF2, RPP40, RRP15, RSAD2, RSL1D1,
RSU1, SDAD1, SDHD, SELENOF, SERPINB2, SFR1, SFT2D1, SIGLEC21P, SKAP2, SLAMF7, SLC17A5, SLC25A38P1, SLC25A5, SLC35F2, SLC39A8, SLC43A3, SNAP23, SNRNP40, SNRPG, SNX2, SPC25, SQOR, SRP19, SRSF10, SSB,
SSBP1, STK26, SULT1C4, SUMO1, SVIP, TAF1B, TALDO1, TANK, TAOK2, TEC, TFAM, TFEC, TIMCC, TIMM17A, TIMM23, TLK1, TMEM182, TMOD3, TMTC3, TMX1, TNFAIP8, TNRC18P3, TOMM5, TPM3, TPST2,
TRMT44, TSSK1A, TUBA8, TVP23B, TXN, TXNDC9, UBE2L3, UCHL3, UGGT2, UPP2, USP18, VAMP8, VPS26A, VPS29, VRK1, XRCC4, YEATS4, YOD1, YWHAZP7, ZBTB34, ZC3H15, ZFAND1, ZNF486, ZNF75A, ZNG1A
